Gene list: Immunodysregulation polyendocrinopathy and enteropathy X-linked
Species: Homo sapiens
Database: Enrichr library Rare Diseases AutoRIF ARCHS4 Predictions
Set type: genes associated with a disease
Resource: https://amp.pharm.mssm.edu/geneshot/

Genes (200):
ABCA7, ADCY7, ADGRE5, ADORA2A, AKNA, AMPD3, ANAPC2, ANXA11, AP5B1, APBB1IP, APOL3, APOL6, ARAP1, ARHGAP25, ARHGAP27, ARHGAP30, ARHGAP4, ARHGAP45, ARHGEF1, ARHGEF2, ARID5A, ARRB2, BCL3, CARMIL2, CCDC88B,
CCR5, CD4, CD48, CD53, CDC42SE1, CEBPB, CORO1A, CRTC2, CSK, CSRNP1, CTDSP1, CYBA, CYTH1, CYTH4, DEF6, DENND1C, DENND4B, DHX58, DNM2, DOCK2, EFHD2, EHBP1L1, EHD1, ELF4, ELL,
EML3, ETS1, FBRS, FERMT3, FMNL1, FOSL2, FURIN, GAK, GBP2, GMIP, GNAI2, GPR132, GPSM3, GRAMD1A, GRK2, GRK6, GRN, HCK, HCLS1, HELZ2, HLA-A, HLA-B, HLA-E, ICAM1, IKZF1,
IL10RA, IL17RA, IL4R, IL6R, IRF1, IRF5, IRF7, IRF9, ISG20, ISY1-RAB43, JAK3, KDM2A, KHNYN, KLF13, LAPTM5, LCP1, LCP2, LGALS9, LILRB2, LILRB3, LITAF, LRCH4, LRP10, LSP1, LYN,
MAN2B1, MAPKAPK2, MGAT1, MLLT6, MVP, MX2, MYD88, MYO1G, MYO9B, NBEAL2, NCKAP1L, NFKB1, NFKB2, NINJ1, NLRC5, NOD2, NOP53, OAS2, OGFR, OSCAR, PARP10, PARP12, PARP14, PARVG, PIK3AP1,
PIK3CD, PIK3R5, PILRA, PIM3, PLCB2, PML, PPM1M, PPP1R18, PPP6R1, PRKCD, PSD4, PTK2B, PTPN1, PTPN6, RAC2, RAPGEF1, RASAL3, RASSF5, RELB, RHOG, RIN3, RNF19B, RNF213, RPS6KA1, RUNX3,
SASH3, SBNO2, SEPTIN9, SH3BP1, SHFL, SIPA1, SLAMF1, SLC15A3, SMAP2, SOCS1, SPI1, SQOR, STAT5A, STAT6, STK40, STX11, STXBP2, SUN2, TAP1, TBC1D2B, TCIRG1, TEP1, TGFB1, THEMIS2, TICAM1,
TLN1, TMC6, TMC8, TMEM127, TNFAIP2, TNFAIP8, TNFRSF14, TNFRSF1B, TNIP1, TOM1, TRAF1, TRIM22, TRIM25, TYK2, TYMP, UBA7, UNC13D, UNC93B1, VASP, VAV1, WAS, WDR81, WIPF1, ZC3H12A, ZNFX1
